Transcription factor: ZNF609 (zinc finger protein 609)
Species: Homo sapiens
Database: ChEA3 tissue library, pancreas
Content: genes co-expressed with the factor in samples of this tissue

Co-expressed genes (300):
FAM193A, SETDB1, BOD1L1, BPTF, AKAP13, PLEKHA5, EHMT1, NBPF19, ZNF827, NBPF14, ZC3H13, DCAF5, CHD6, NBPF9, RSF1, TRIM22, VPS13B, PRRC2C, BDP1, ACIN1, ADAMTSL3, GOLGA6L5P, TPR, GOLGB1, DYNC2I1,
SZT2, BAZ2B, PIK3C2B, LUZP1, SPTLC3, RESF1, GCC2, SCAF11, CEP290, ANKRD36, INO80B, SLFN12L, NCOR1, ATRX, NKTR, SETD5, NBPF11, TBC1D8B, RIF1, ARID1A, ITSN1, AKAP9, HOOK3, MAB21L3, SFSWAP,
PAK1, ZSCAN30, ZNF236, SLC22A23, SMARCC2, ARID4B, ANKRD36B, FNBP4, PGM5P2, CCDC146, ANKRD11, CYP3A5, RP11-616K22.1, TRIP11, RP11-536C10.3, CD163, AC023283.1, AC092933.4, CCDC191, MYO5C, SMARCA4, CDK11A, DNASE1, ZNF587, CEP135,
CASP8AP2, FCRL5, MED12, UACA, ANKDD1A, ZFC3H1, CDK13, PHACTR4, CHD1, BCAS3, PLEKHG1, ROCK1, KMT2B, MAGI3, ARID4A, TSHZ2, RGS12, IFT140, RP11-526A4.1, RBM41, BRD4, ANKRD26, SYNE2, BICRA, NRDE2,
INTU, PROSER3, NBPF10, WASH7P, GOLGA4, CTD-2583A14.11, PCNT, AC093826.1, NCKAP5L, KIAA1328, CROCC, GRIPAP1, PPFIBP1, KDM4B, CABIN1, ZNF532, SPINK9, MYO9B, USP42, RBM6, RP5-1041C10.3, PPP1R13B, PNISR, ZNF710, LUC7L3,
WASH3P, MAVS, SPDYE10, NEIL1, TNRC6C, PARD3B, SLTM, NBPF12, KIAA1217, CDC42BPA, FAM228B, RPL7L1P12, RABL6, CROCCP2, DIS3L2, DOCK6, MNT, CDK11B, DGKA, LUC7L, FBXO15, OFD1, PRR12, RP11-231C14.4, ERICH1,
PHIP, TCF25, ATP9B, CC2D1A, RBM25, ZNF814, CFLAR, STK3, RNPC3, PLD2, CYP2C9, ASAP3, CHD7, KANSL3, ZNF518A, SRCAP, LZTS2, SMG6, AC005086.2, TMC4, AGAP5, MIPOL1, AC073052.1, RABEP2, CCDC144BP,
LDB1, GAK, KDM2B, GGA1, SPDYE5, RP11-635N19.2, RPAP2, PKP4, CTTNBP2NL, RPL7P14, MAP2K7, CHD3, KIF21B, CCDC40, ANKS3, BLOC1S6, CHD4, TCHP, KIF16B, RILPL1, AC079781.8, CEP350, WASH6P, ARHGAP8, EPB41L4A,
POLR3DP1, ARHGEF11, PEAK1, RP11-83A24.1, CCDC88C, CCDC150P1, PACS2, EEA1, FKBP15, SPDYE16, NOPCHAP1, R3HDM2, ROCK2, FAM193B, EGFL8, AC009120.3, ONECUT3, NBPF20, C1RL, ZNF621, CCDC57, ZNF444, MINDY2, KDM5A, IDUA,
DNAAF9, CACNB3, PRR5, NPIPB5, GOLGA8A, AGER, WASH2P, SRRM1, CSPP1, RP11-384K6.6, PRKRIP1, SPECC1L-ADORA2A, RP11-438E8.2, GTF2IP20, USP36, ANKMY1, PNN, SEMA4C, PCSK7, ARHGAP26, NIPBL, BRD10, PICK1, AC009977.1, CDCA4P4,
GGA3, GOLGA8B, RRBP1, OR7E128P, CLASRP, FBLIM1, ZNF785, PERM1, KMT5C, IGHEP2, FAM157A, ZFPM1, SH3BP2, CNTRL, ZNF611, ZBTB7A, ASTN2, LRRFIP1P1, ZNF692, RNF213, RP11-206L10.2, SHANK2, WDTC1, POU2F1, LRRC37A2,
NSRP1P1, MECOM, LPAR2, PI4KAP2, PHF12, KIAA0319L, THBS3, CEP131, SP140L, LMBR1L, MTATP6P1, PRKD2, CFAP44, PDCL3P5, PHF14, ERCC5, CCAR1, KPNA5, SCAPER, MT-ND5, UBE2FP2, DIP2A, INTS3, ESCO1, WFDC11
